Transcription factor: aly (always early)
Species: Drosophila melanogaster
Database: TFLink, small- and large-scale evidence

Targets (13):
CG18449 COX7AL2 Sgs3 Mst33A pan CG33272 CG6304 CG10874-RB CG42393 CG1421 CG7856 CG17401 CG10874
